PD230235
Homo sapiens, Probes & Drugs

Targets (9):
- ALOX15 (arachidonate 15-lipoxygenase): biochemical pActivity 5.0
- APBA1 (amyloid beta precursor protein binding family A member 1): biochemical pActivity 5.36
- CACNA1B (calcium voltage-gated channel subunit alpha1 B): biochemical pActivity 5.36
- HSD17B10 (hydroxysteroid 17-beta dehydrogenase 10): biochemical pActivity 5.05
- KMT2A (lysine methyltransferase 2A): biochemical pActivity 4.4
- MAPT (microtubule associated protein tau): biochemical pActivity 5.45
- MEN1 (menin 1): biochemical pActivity 4.4
- MEX-5: biochemical pActivity 5.65
- POS-1: biochemical pActivity 6.06
